Organism: Drosophila melanogaster
Source: Gene Ontology annotations
Aspect: biological process
Evidence codes: IBA biological aspect of ancestor; IDA direct assay; IEA electronic annotation

Genes annotated directly (2):
- Wnk (Wnk kinase): involved in, IDA PMID:36318922; IEA
- fray (frayed): involved in, IBA

Further genes annotated to more specific terms (1):
Mekk1

GO term: cellular hyperosmotic response
Any process that results in a change in state or activity of a cell (in terms of movement, secretion, enzyme production, gene expression, etc.) as a result of detection of, or exposure to, a hyperosmotic environment, i.e. an environment with a higher concentration of solutes than the organism or cell.
Identifier: GO:0071474
Synonyms: cellular HOG response; cellular hypertonic response; cellular response to hypertonicity
Parent terms: is a hyperosmotic response; is a cellular response to osmotic stress
Child terms with annotated genes: cellular hyperosmotic salinity response (1)
